dorsal closure, spreading of leading edge cells (GO:0007395)
Drosophila melanogaster, FlyEnrichr library GO Biological Process 2018

Set type: genes annotated to a Gene Ontology biological process

Genes (9):
bsk, Egfr, hep, Pak, Rac1, Ras85D, Rho1, Src42A, zip
